# peptide-N4-(N-acetyl-beta-glucosaminyl)asparagine amidase activity

Organism: Sus scrofa
Source: Gene Ontology annotations
Aspect: molecular function
Evidence codes: IBA biological aspect of ancestor; IEA electronic annotation

Catalysis of the reaction: 4-N-(N-acetyl-D-glucosaminyl)-protein + H2O = N-acetyl-beta-D-glucosaminylamine + peptide L-aspartate. This reaction is the hydrolysis of an N4-(acetyl-beta-D-glucosaminyl)asparagine residue in which the N-acetyl-D-glucosamine residue may be further glycosylated, to yield a (substituted) N-acetyl-beta-D-glucosaminylamine and the peptide containing an aspartic residue.

Genes annotated directly (1):
- NGLY1 (N-glycanase 1): enables, IEA; IBA

Identifier: GO:0000224
Synonyms: PNGase
Parent terms: is a hydrolase activity, acting on carbon-nitrogen (but not peptide) bonds, in linear amides
